mitochondrial morphology: abnormal
Candida albicans SC5314, Candida Genome Database phenotype annotations

The size, shape, or appearance of the mitochondria.

Child terms with annotated genes: mitochondrial morphology: abnormal (hydrogen peroxide) (1)

Genes whose perturbation gives this phenotype (23):
- AEP3: null, homozygous diploid, classical genetics, defective formation of cytochromes PMID:39073444
- CCR4 (CCR4-NOT core exoribonuclease subunit): null, homozygous diploid, classical genetics PMID:21299651
- CCZ1: null, homozygous diploid, classical genetics PMID:26471407
- CFL1 (Cfl1p): null, homozygous diploid, classical genetics PMID:25130162
- DNM1 (dynamin-related GTPase): null, homozygous diploid, classical genetics, single large mitochondrion per cell PMID:30463019; null, haploid, classical genetics, less complex mitochondrial structures with fewer branches PMID:31811746
- DYN1 (dynein heavy chain): null, homozygous diploid, classical genetics PMID:40531863
- EMF1: repressible, homozygous diploid, large-scale survey, repressible conditions, mutant mitochondria coalesce and lose their tubular morphology PMID:34764269
- GEM1: null, homozygous diploid, classical genetics, no tubular mitochondrial network structure PMID:29326680
- MAS1 (Mas1p): repressible, heterozygous diploid, classical genetics, repressing conditions (doxycycline), doxycyclin-repressible tetO promoter PMID:29082232
- MAS2 (mitochondrial-processing protease subunit alpha): repressible, heterozygous diploid, classical genetics, repressing conditions (doxycycline), doxycyclin-repressible tetO promoter PMID:29082232
- MDM10 (Mdm10p): null, homozygous diploid, classical genetics PMID:27303738
- MDM12: null, homozygous diploid, classical genetics PMID:27303738
- MDM34 (ERMES complex subunit): null, homozygous diploid, classical genetics PMID:27303738
- MGM1: null, homozygous diploid, classical genetics PMID:30240789
- MMM1: null, homozygous diploid, classical genetics PMID:27303738
- NUM11: null, homozygous diploid, classical genetics, aggregated mitochondria that form an irregular network PMID:40531863
- OCT1: null, homozygous diploid, classical genetics PMID:38921377
- POP2 (CCR4-NOT core DEDD family RNase subunit): null, homozygous diploid, classical genetics PMID:21299651
- PPR7: null, homozygous diploid, classical genetics, defective formation of cytochromes PMID:39073444
- RSR1 (Ras family GTPase): null, homozygous diploid, classical genetics, mitochondria fail to transition into the G1 phase within growing hyphae PMID:33051364
- SSQ1: repressible, heterozygous diploid, classical genetics, repressing conditions (doxycycline), fragmented and swollen mitochondria PMID:28163187
- YDJ1 (type I HSP40 co-chaperone): null, homozygous diploid, classical genetics, elevated temperature PMID:29082232
- YFH1 (ferroxidase): null, homozygous diploid, classical genetics PMID:15469520

Further genes annotated to more specific terms (1):
MCP1
